# cardiac left ventricle formation

Organism: Xenopus tropicalis
Source: Gene Ontology annotations
Aspect: biological process
Evidence codes: IBA biological aspect of ancestor

The developmental process pertaining to the initial formation of a left cardiac ventricle from unspecified parts.

Genes annotated directly (1):
- tbx5 (T-box 5): involved in, IBA

Identifier: GO:0003218
Parent terms: is a cardiac ventricle formation; part of cardiac left ventricle morphogenesis
